DisGeNET Gene-Disease Associations
Organism: Homo sapiens
Source: Harmonizome
Gene-disease associations sourced from curated repositories, GWAS catalogues, animal models and the scientific literature

Bacterial Otitis Media: CD44, MATN1
C7 And C6 Deficiency, Combined Subtotal: C7
Skeletal Muscle Steatosis: COA8
White Coat Hypertension: APLN, CD40LG, CST3
Heart Block, Nonprogressive: SCN5A
Myelocytic Leukemia-Like Syndrome, Familial, Chronic: IRF8
Drug-Induced Panniculitis: BRAF
Malignant Ovarian Teratoma: TG
Ectopic Ossification: ACVR1
  Formation of abnormal, extraskeletal bony tissue, i.e., the presence of bone in soft tissue where bone normally does not exist. (Human Phenotype Ontology, HP_0011986)
Derangement Of Temporomandibular Joint: MPO
Musician'S Dystonia: ARSG, TOR1A
Spontaneous Perforation: RBPMS
Thyroid Hormone Metabolism, Abnormal: DIO2, ERCC1, SECISBP2, TSHR
Low Grade Ductal Breast Carcinoma In Situ: CCND1
Pseudohyperkalemia, Familial, 2, Due To Red Cell Leak: ABCB6
Bone Tuberculosis: CLDN11, GH1, POSTN
Distal Monosomy 3P Syndrome: ATP2B2, CAV3, CHL1, CNTN4, CRBN, OXTR
Tropical Infectious Disease: PRSS2
Pseudo-Zellweger Syndrome: HSD17B4
Sickle Cell-Beta^+^-Thalassemia: CRP, G6PD
Inherited Factor Ii Deficiency: F2, F7
Neoplasm Of Skin With Adnexal Differentiation: TMEM207
Alcohol Dependence With Withdrawal, Unspecified: DRD2, SLC6A3
Polyp Of Vagina: ESR1, ESR2
Osteopenia Due To Disuse: ACVR2A, GH1, PTH, PTRH1
Long Phalanx Of Finger: FLNA
  Increased length of multiple or a single phalanx of finger. (Human Phenotype Ontology, HP_0006155)
Stomatitis, Denture: BCR, GFM1, IL6, TNF
Simple Cyst: HILPDA, PCNA, TP53
Phosphaturic Mesenchymal Tumor, Benign: FGF1, FGF23, FGFR1
Hunter'S Syndrome, Mild Form: IDS
